Organism: Homo sapiens
Source: Harmonizome dataset Pathway Commons Protein-Protein Interactions
Set type: interacting protein
Association: protein-protein associations from low-throughput or high-throughput protein-protein interaction data
Measurement: association by data aggregation

Genes (684):
TPCN1, CYFIP1, CACNB1, KLC1, CLDN3, ATP6V1B2, MCOLN1, ACTN4, MYO1D, PLEC, HNRNPK, BCLAF1, EPB41L1, NTPCR, ANP32B, SART3, NADSYN1, NCCRP1, MCAM, COMMD5, FIG4, RPL36AL, RAB5A, CLTC, FLNA,
CUL4A, COBLL1, RPL17, GAPDH, CATSPERD, COPS2, MAPKAPK2, ANXA7, TRPM8, EXOSC10, TPD52, POF1B, TOP2B, DHX9, UBB, FKBP1B, XPO1, RPL24, CDK1, YWHAH, RPS9, RPN1, HUWE1, KLC4, GLMN,
TRPA1, RYR3, RUVBL1, AHNAK, NOP56, FUBP1, PIP4K2C, DDX5, BPNT1, TUBA1C, IPO4, STAT3, TRPV4, CLTA, UBXN1, RPL19, PLEK2, EXOC4, TSGA10, RRAS, ACTA2, AP3D1, FEN1, VPS4B, CACNA1A,
PTGES2, RAC1, LDHA, CATSPER3, ATP1B3, EIF2B3, ATP6V1E1, ACSL4, MRPS27, TRPC1, PIP, DSTN, TLN1, COPS3, ARF5, CES2, SEC31A, RPL6, OSBP, COG1, UBQLN2, NUDC, DTYMK, TRPM3, SEPTIN9,
VSNL1, OXSR1, RIGI, LTN1, RPL14, STX7, AXIN1, RAB6A, PLS1, CAPZA2, THEM6, RPL7A, TRIM28, SLC25A5, TPM3, COPG2, RPL18A, SARNP, RAB1A, MYO1E, IRF3, MX1, PKM, CUL1, S100A8,
THRAP3, CSE1L, CASP3, UBE2O, MAPK1, CCT4, RPS8, ITPR1, RYR1, KHDRBS1, TMPO, FANCI, ANXA2, CD46, SLC2A1, SRSF7, EIF2B5, ZNF512B, IQGAP2, TUBB, SPTAN1, POLD1, GET3, TRPC4AP, COPA,
JUP, CCDC22, GSK3B, ITGB5, CLTCL1, WDR18, PARP1, TECR, NPM1, MARCKSL1, TFRC, PCBP1, IQGAP3, RABL6, RPS23, LDHB, COPB2, TRPM1, PTGFRN, SELENBP1, WNK1, USP12, NACA, TFG, PLCB3,
AP1B1, MYH11, ITGA3, TRPM2, EML4, RPL7, MIDEAS, TOP2A, SERPINB1, WASF2, OLA1, EIPR1, TOMM34, SETD3, EFHD2, TRPV2, FLNB, VPS52, SRSF1, SERBP1, SERPINB4, ACTR1A, LAP3, TRPV6, XPO4,
ATP6V1C1, DOCK1, GOLGA2, UBTF, TPCN2, UBQLN1, RPS4X, MYO5A, ITGA6, TRPV5, GPA33, ACTB, COG4, PYGB, RAB21, HNRNPA3, SRSF3, UBC, G3BP1, SEPTIN2, GNL3, IGF2BP2, ESYT1, PRDX1, ATP2B2,
EZR, MYO1B, NUCLEOLIN, TTC39B, TOP1, SP1, NAA15, RPL13, HSPA1L, PDCD6, PLA2G4A, RPL12, COPS7B, CACNA1C, C11ORF48, DDX17, RSL1D1, ACTG1, MAP4, TRAF6, ZW10, CFL1, MAPRE1, HTR3A, PCNA,
PHLPP1, VPS51, PAICS, NCKAP1, HNRNPF, MIF, APOL2, RAB11B, RAB5B, PRRC1, STARD10, TAGLN2, SRSF2, TALDO1, GET4, TCP1, KRAS, DNAAF5, FLNC, PFKP, MVB12A, CASP10, CCT3, EHD4, ARPC3,
FUS, ATP6V1H, ACSS2, ANXA4, STIP1, RPS2, MAPK3, IFRD1, NUMA1, U2AF2, CAPZB, TOMM70, SNX1, ATP2B1, RHOG, EIF2B2, G6PD, TP53I3, NAP1L4, NAT10, PDCD10, TRPM7, RPS3A, ARF1, ITPR2,
COPS7A, RPL37A, VPS53, SERPINH1, DHX15, RPL13A, CDC42, EWSR1, FANCD2, RPL3, TKFC, MYO6, GSN, RACK1, RAD51AP1, PFKFB2, RHOC, ALDH9A1, RPS26, GPN1, SLC2A14, LIMS1, STAT1, ARHGDIB, CD63,
RAN, RPL36A, LGALS4, TF, RRP1B, NEDD4, TRPM6, WASHC2C, TUBA1A, NME4, HDAC1, FTSJ3, CCT8, RDX, HDAC2, DDX3X, SLC2A3, RBM14, ARHGEF10L, MYLK, PPIB, CNN2, ATP6V1A, CATSPER4, ILF3,
MAD1L1, STIM1, CD9, COPS6, ST13P4, RCC2, PELP1, TRPC5, SRRM1, ANPEP, LAMP1, RRP12, RPL27A, PHGDH, IQGAP1, AP2B1, CD44, HNRNPR, KIF5B, DRG1, CAPG, PJA2, MYO1A, PTTG1IP, XPOT,
XPO5, CPNE1, COPG1, MCOLN3, BZW2, MINPP1, DCTN2, GNE, PLCD3, IFIT5, USP46, ABO, RAB5C, KIF5A, IWS1, CACNG2, RPL29, RSU1, HSPA8, PDIA3, CACNG4, ARCN1, DDX21, ITGAV, RBMX,
COPB1, BAG6, SAMHD1, CD81, DYNC1H1, ADD1, PABPC1, MKI67, RAB15, STRN3, DYNC1LI1, SMG1, HTR3D, MAPK8, GTPBP4, ARFGEF2, LRRFIP1, CEP57, EHD1, PPL, S100A9, AP2A2, HNRNPA1L2, RPL15, CLINT1,
LASP1, P2RX1, TRPC4, RAB11A, SSRP1, PAN2, CAPZA1, CNGB1, C11orf58, AGR2, PPP2R2A, PDXK, CACNA1D, WASHC3, MYO1C, PITPNB, MROH1, CTNNA1, ACTC1, ILF2, EEF1A1P5, ARHGAP1, PPP5C, HNRNPA1, PLXNB2,
RBM39, RPL4, MARCKS, EIF3M, VAC14, CLIC2, WASHC4, EIF2S3, SLC1A5, CSTA, VPS35, ATP1A1, CACNB4, RYR2, CACNA2D2, RPS18, ATP2B4, EPB41, COASY, DDX3Y, AP3S1, PLAA, CAND1, FCHO2, ERP44,
CDCP1, SPTBN1, LGALS7B, KPNB1, UBA1, ARHGEF7, WRNIP1, RAC2, ACTN1, MOGS, SLC7A1, CNGA1, PHLPP2, HMGB1, MYL12A, CSK, GDI1, ELMO1, MAGED2, SYNCRIP, XPO7, SERPINB6, SRP14, RAB10, TPT1,
CATSPER2, PFKM, SH3GL2, RAB12, LPCAT2, HNF4A, BABAM2, RPLP0, RAB8A, SNX2, HLA-A, CACNB2, VAT1, EIF2B1, HTR3C, KNTC1, AKT1, AIMP1, ITGB1, EPPK1, CACNA1E, AKR7A2, SORBS1, TRIP12, ORAI1,
CAPRIN1, DNM1L, SRP72, ANXA6, EIF2AK4, PHACTR4, WDR48, COPS8, PFKL, DDX27, ATAD3A, TNPO1, MYO1F, DMWD, SYNGR2, PPP1R9B, SLC25A11, RPL8, MYH9, HLA-B, SGTA, LRRC57, EMD, COG6, ARRB1,
RPL21, CAMK2G, FNTB, RANGAP1, RPL28, TCF3, ESR1, EPCAM, RAB7A, SRI, EEF1A2, U2SURP, ITPR3, CST4, DDX54, PTER, RPS6, USO1, CEP76, SRP68, CHMP2A, TRDN, CUL3, TRPC3, MYBBP1A,
IPO7, ASAH1, HACD3, MUC13, ALYREF, PRKCA, SCP2, VTA1, NCAPG, SUPT16H, KHSRP, IPO5, S100A7, PGAM5, RPN2, COPS4, PPIA, DDX18, CBS, ENO1, COPS5, DNM2, RPL22, MYH14, MYL12B,
WDR20, CATSPERG, ACACA, CEP55, RALB, RAB14, EEF1A1, ARF4, DKC1, ITGB4, SLK, CACNA1B, CCT5, SEPTIN7, RPS16, SRP54, SEC23A, ARL2, GBE1, ANXA1, EPB41L2, TMEM109, PRKDC, SFN, RTRAF,
H2AX, DOCK5, SET, HNRNPM, TRPV3, CHMP4B, MCOLN2, SAR1B, TRPV1, EIF2B4, KCTD9, PPP1CA, CACNA2D3, VPS13D, CATSPERB, TRAPPC3, MAP7, COPZ1, AKAP8, PLIN3, HSPA5, CDC42BPB, ECPAS, RHOB, FCSK,
FASN, WDR11, HTR3B, RPS14, ITGA2, CACNB3, RPL18, ATP2B3, UNC45A, PRPS2, TRPC6, APEX1, SDCBP, CALM1, RPL10, SEC61B, STX3, TRPC7, MYL6, BZW1, RPRD1B, SRSF5, SF3B1, MSN, FNTA,
RNF2, ZWILCH, NAP1L1, CUL2, SEPTIN11, PPP2R1A, ANXA11, CATSPER1, RIPK3

Gene set: MYL6B
myosin, light chain 6B, alkali, smooth muscle and non-muscle. Myosin is a hexameric ATPase cellular motor protein. It is composed of two heavy chains, two nonphosphorylatable alkali light chains, and two phosphorylatable regulatory light chains. This gene encodes a myosin alkali light chain expressed in both slow-twitch skeletal muscle and in nonmuscle tissue. Alternative splicing results in multiple transcript variants. [provided by RefSeq, Dec 2010] (NCBI Entrez Gene Database, 140465)
Link: http://www.ncbi.nlm.nih.gov/gene/140465
